GO term: malonate catabolic process
Species: Drosophila melanogaster
Database: Gene Ontology annotations
Description: The chemical reactions and pathways resulting in the breakdown of malonate, the propanedioate ion.
Identifier: GO:0090410
Parent terms: is a dicarboxylic acid catabolic process
Aspect: biological process
Evidence codes: ISS sequence or structural similarity

Genes annotated directly (1):
- Acsf3 (Acyl-CoA synthetase family member 3): involved in, ISS
